orchestrates
Homo sapiens, Harmonizome dataset GeneRIF Biological Term Annotations

Set type: biological term
Association: gene-biological term associations from literature-supported statements describing functions of genes
Measurement: association by literature curation

Genes (80):
ABL1, ATM, ATR, BAD, BBC3, BCL2L11, BIN1, BIRC5, BRCA1, BSG, CASP3, CASP8, CBX5, CCL20, CCR6, CD28, CD8A, CD8B, CHST2, CPAP, CREM, CUX1, DEFB4A, DLX3, EGFR,
EGR1, ERBB2, ERBB3, ERRFI1, EXOSC10, FGF2, FOXO6, FZD7, GZMB, H3-4, HGF, HMGB1, HPSE, JUN, KIF2C, MAP4K3, MAVS, MIR129-1, MIR129-2, MIR200A, MIR200B, MIR200C, MTOR, MTUS2, NFKB1,
NR2F2, PAWR, PDE4A, POU5F1, PRDM1, PRDX1, PROX1, PTN, PTPA, RAD18, RAE1, RELA, RIN1, SATB1, SDC1, SETX, SPPL3, STK24, STRA6, STRN, TGFB1, TNF, TOMM70, TP53, TP63,
UNC119, VPS52, VPS53, VPS54, XRN2
